Organism: Homo sapiens
Source: DSigDB
Evidence: approved drug, ChEMBL activity

Targets (3):
- GMNN (geminin DNA replication inhibitor): Potency 9200.0 nM; Potency 23109.3 nM
- KCNH2 (potassium voltage-gated channel subfamily H member 2): Potency 79.4 nM
- SMPD1 (sphingomyelin phosphodiesterase 1): Potency 39810.7 nM

Compound: Amiodarone hydrochloride
